# response to capsazepine

Organism: Homo sapiens
Source: Gene Ontology annotations
Aspect: biological process
Evidence codes: IMP mutant phenotype; ISS sequence or structural similarity

Any process that results in a change in state or activity of a cell or an organism (in terms of movement, secretion, enzyme production, gene expression, etc.) as a result of a capsazepine stimulus.

Genes annotated directly (1):
- TRPV1 (transient receptor potential cation channel subfamily V member 1): involved in, IMP PMID:11226139; ISS

Identifier: GO:1901594
Parent terms: is a response to nitrogen compound; is a response to oxygen-containing compound
